Organism: Mus musculus
Source: Mouse Genome Informatics, Mammalian Phenotype annotations of single-gene genotypes

Genes whose perturbation gives this phenotype (9):
- Ano5 (anoctamin 5): Ano5<tm1Lrk>/Ano5<tm1Lrk> PMID:26911675
- Cacna1s (calcium channel, voltage-dependent, L type, alpha 1S subunit): Cacna1s<tm1.1Arte>/Cacna1s<tm1.1Arte> PMID:26965373
- Capn3 (calpain 3): Capn3<Gt(OST141731)Lex>/Capn3<Gt(OST141731)Lex> PMID:15138196
- Cav2 (caveolin 2): Cav2<tm1Mls>/Cav2<tm1Mls> PMID:17200204
- Des (desmin): Des<tm1.1Ccrs>/Des<tm1.1Ccrs> PMID:25394388
- Dst (dystonin): Dst<Tg4>/Dst<Tg4> PMID:10357897
- Mtm1 (X-linked myotubular myopathy gene 1): Mtm1<tm1.1Jman>/Y PMID:12391329
- Ppargc1b (peroxisome proliferative activated receptor, gamma, coactivator 1 beta): Ppargc1b<tm1.1Avp>/Ppargc1b<tm1.1Avp> PMID:17090215
- Ryr1 (ryanodine receptor 1, skeletal muscle): Ryr1<em1Zor>/Ryr1<em2Zor> PMID:31044239

Further genes annotated to more specific terms (6):
Cdk5rap1 Dguok Mterf2 Serac1 Stim1 Vdac3

Phenotype: abnormal skeletal muscle fiber mitochondrial morphology
any structural anomaly of the semiautonomous, self replicating organelles in skeletal muscle fibers
Identifier: MP:0014344
Synonyms: abnormal skeletal muscle fiber mitochondrion morphology; abnormal skeletal muscle fibre mitochondria morphology
Parent terms: is a abnormal skeletal muscle fiber morphology; is a abnormal muscle fiber mitochondrial morphology
Child terms with annotated genes: decreased skeletal muscle fiber mitochondrial DNA content (2); increased skeletal muscle fiber mitochondrial DNA content (2); abnormal skeletal muscle fiber mitochondrial size (2); abnormal skeletal muscle fiber mitochondrial shape (1)
